Organism: Homo sapiens
Source: miEAA, miRPathDB Reactome mature

microRNAs (24):
- hsa-miR-100-5p
- hsa-miR-193b-3p
- hsa-miR-212-3p
- hsa-miR-215-5p
- hsa-miR-24-3p
- hsa-miR-3134
- hsa-miR-3152-3p
- hsa-miR-3171
- hsa-miR-3652
- hsa-miR-3977
- hsa-miR-410-3p
- hsa-miR-4430
- hsa-miR-4506
- hsa-miR-4649-5p
- hsa-miR-4746-3p
- hsa-miR-5003-5p
- hsa-miR-548b-3p
- hsa-miR-590-5p
- hsa-miR-6729-5p
- hsa-miR-675-5p
- hsa-miR-6829-5p
- hsa-miR-766-3p
- hsa-miR-888-3p
- hsa-miR-99a-5p

microRNA set: E2F mediated regulation of DNA replication
